Organism: Homo sapiens
Source: Harmonizome dataset Sanger Dependency Map Cancer Cell Line Proteomics
Set type: cell line
Association: gene-cell line associations by differential expression of genes across cell lines
Measurement: protein expression by mass spectrometry

Higher abundance (98):
RPTOR, LAMTOR4, ATP6V1F, TMEM192, DOCK9, VMA12, SLC27A4, HIP1R, HACL2, WDR91, GNPDA1, TKT, WDFY1, BYSL, TIMELESS, ZC3H7A, CIT, PPP1R12BP1, BLTP3A, GNPAT, ASAH1, HEXA, EHD2, MRPL53, STOM,
DNAJB14, VAT1, TRIM2, AGRN, MAFF, PYGB, CDK2, NEU1, CNP, NCOR2, PTGR3, GIPC1, DUSP3, TYR, LIMD1, PPIL1, IGSF8, EXOC3, LZTS1, CD63, SYNM, KIF23, TOLLIP, EDEM3, PPM1L,
PTDSS2, GSN, MYO5A, SORT1, NISCH, NCLN, GLTP, LONP2, RAB38, LOC105371637, NUP85, RTN4IP1, MED17, PTPN23, P2RX4, SCARB1, UAP1L1, ZFP91, GLMP, PACSIN2, IQGAP2, PYCARD, RING1, APOE, CLCN7,
ACY1, AIF1L, RASA1, CLN6, USF2, M6PR, STXBP1, HGS, INTS9, PLEKHO2, IGSF3, NAPG, GCLC, LAMTOR1, CCDC43, SNCA, HMG20B, POSTN, DDB2, PIP4K2A, IQGAP3, SNUPN, TRAF2

Lower abundance (97):
- ZW10 (zw10 kinetochore protein)
- HIF1AN (hypoxia inducible factor 1 subunit alpha inhibitor)
- NUDCD3 (NudC domain containing 3)
- CPSF2 (cleavage and polyadenylation specific factor 2)
- PCNT (pericentrin)
- RFC2 (replication factor C subunit 2)
- PPP2R5D (protein phosphatase 2 regulatory subunit B'delta)
- SNRPA1 (small nuclear ribonucleoprotein polypeptide A')
- CHEK1 (checkpoint kinase 1)
- VCPIP1 (valosin containing protein interacting protein 1)
- ZBTB32 (zinc finger and BTB domain containing 32)
- HNRNPUL1 (heterogeneous nuclear ribonucleoprotein U like 1)
- CNRIP1 (cannabinoid receptor interacting protein 1)
- SF3A3 (splicing factor 3a subunit 3)
- CDC73 (cell division cycle 73)
- CAB39 (calcium binding protein 39)
- CASP7 (caspase 7)
- CIC (capicua transcriptional repressor)
- MAP2K1 (mitogen-activated protein kinase kinase 1)
- CCSER1 (coiled-coil serine rich protein 1)
- RBM15 (RNA binding motif protein 15)
- RAB10 (RAB10, member RAS oncogene family)
- HEMK2 (HemK methyltransferase 2, ETF1 glutamine and histone H4 lysine)
- GMPR2 (guanosine monophosphate reductase 2)
- SNRPD2 (small nuclear ribonucleoprotein D2 polypeptide)
- HNRNPH1 (heterogeneous nuclear ribonucleoprotein H1)
- CHD1L (chromodomain helicase DNA binding protein 1 like)
- INTS1 (integrator complex subunit 1)
- UTP6 (UTP6 small subunit processome component)
- DECR2 (2,4-dienoyl-CoA reductase 2)
- PAF1 (PAF1 component of Paf1/RNA polymerase II complex)
- CELSR1 (cadherin EGF LAG seven-pass G-type receptor 1)
- PPP1R8 (protein phosphatase 1 regulatory subunit 8)
- TFB1M (transcription factor B1, mitochondrial)
- SUPT4H1 (SPT4 homolog, DSIF elongation factor subunit)
- TERF2 (telomeric repeat binding factor 2)
- FAM171A2 (family with sequence similarity 171 member A2)
- NCAPD2 (non-SMC condensin I complex subunit D2)
- MIA2 (MIA SH3 domain ER export factor 2)
- PTBP1 (polypyrimidine tract binding protein 1)
- SEC24A (SEC24 homolog A, COPII component)
- PDCD2L (programmed cell death 2 like)
- RALA (RAS like proto-oncogene A)
- ALDH6A1 (aldehyde dehydrogenase 6 family member A1)
- IPO4 (importin 4)
- SNU13 (small nuclear ribonucleoprotein 13)
- STRBP (spermatid perinuclear RNA binding protein)
- BCLAF1 (BCL2 associated transcription factor 1)
- PCBP3 (poly(rC) binding protein 3)
- HPS5 (HPS5 biogenesis of lysosomal organelles complex 2 subunit 2)
- CCDC73 (coiled-coil domain containing 73)
- XPO7 (exportin 7)
- TAF6 (TATA-box binding protein associated factor 6)
- ASPM (assembly factor for spindle microtubules)
- LYPLAL1 (lysophospholipase like 1)
- DBR1 (debranching RNA lariats 1)
- CHAF1A (chromatin assembly factor 1 subunit A)
- TMCC3 (transmembrane and coiled-coil domain family 3)
- RBM25 (RNA binding motif protein 25)
- RAB31 (RAB31, member RAS oncogene family)
- TOP1 (DNA topoisomerase I)
- ARID3B (AT-rich interaction domain 3B)
- PRKRIP1 (PRKR interacting protein 1)
- DDX46 (DEAD-box helicase 46)
- SMPD4 (sphingomyelin phosphodiesterase 4)
- APOB (apolipoprotein B)
- TSC22D3 (TSC22 domain family member 3)
- XPO5 (exportin 5)
- NCAPD3 (non-SMC condensin II complex subunit D3)
- NMI (N-myc and STAT interactor)
- LBR (lamin B receptor)
- CABP7 (calcium binding protein 7)
- SMTN (smoothelin)
- SSU72 (SSU72 homolog, RNA polymerase II CTD phosphatase)
- TPRN (taperin)
- PDE6D (phosphodiesterase 6D)
- AIMP2 (aminoacyl tRNA synthetase complex interacting multifunctional protein 2)
- VAT1L (vesicle amine transport 1 like)
- U2AF2 (U2 small nuclear RNA auxiliary factor 2)
- TCEAL4 (transcription elongation factor A like 4)
- ANKS6 (ankyrin repeat and sterile alpha motif domain containing 6)
- KHK (ketohexokinase)
- HSPG2 (heparan sulfate proteoglycan 2)
- PPIG (peptidylprolyl isomerase G)
- GNPNAT1 (glucosamine-phosphate N-acetyltransferase 1)
- PRPF40A (pre-mRNA processing factor 40A)
- SCARF2 (scavenger receptor class F member 2)
- SYNCRIP (synaptotagmin binding cytoplasmic RNA interacting protein)
- PPA2 (inorganic pyrophosphatase 2)
- ATG2A (autophagy related 2A)
- YIPF5 (Yip1 domain family member 5)
- C1orf122 (chromosome 1 open reading frame 122)
- ALDH16A1 (aldehyde dehydrogenase 16 family member A1)
- RABGGTB (Rab geranylgeranyltransferase subunit beta)
- ARL3 (ARF like GTPase 3)
- PAK1 (p21 (RAC1) activated kinase 1)
- PSMG1 (proteasome assembly chaperone 1)

Gene set: COLO-792
cell line derived from Melanoma Metastasis (Cell Model Passports, SIDM00140)
Link: https://cellmodelpassports.sanger.ac.uk/passports/SIDM00140
